Organism: Mus musculus (genes given as human orthologs)
Source: Harmonizome dataset Allen Brain Atlas Adult Mouse Brain Tissue Gene Expression Profiles
Set type: tissue
Association: gene-tissue associations by differential expression of gene across tissues
Measurement: gene expression by in situ hybridization

High expression (667):
TFIP11, CAMKK1, RPL22, PCDH20, SNRNP40, PCGF6, SLC39A6, IL1R1, DHX33, TASOR, CDH9, BTBD3, CPOX, ELK1, EPHA7, PPFIA2, ANXA11, SH3GL1, TNRC6C, EIF3E, RLF, TDO2, ORAI2, CRLF1, AUTS2,
EHD3, IPPK, EDEM2, LCT, HNRNPAB, GLIS3, RFX3, MMD2, PIP5K1B, COX20, KCNJ6, MFAP3, RNF19A, WASF1, RBM15, HEBP1, DSP, IL1RAP, SPNS2, GALNT17, AGO1, RPL7, KCTD4, PAQR9, CLOCK,
TLE1, LRRTM4, KBTBD7, PRDM5, GMPPA, CLSTN2, CHTF8, SIPA1L3, SORBS1, MIB1, YIPF1, MAP3K4, CBLB, NSD3, NCOR1, AKT3, RSF1, NMT1, FOXK1, MRTFA, BTBD9, GSE1, IQGAP2, RPS15A, CYS1,
GRIN2A, C2CD5, TNR, TNIK, PPP1R1A, C1QL2, C21orf91, TNKS2, VPS13C, MTMR12, SMOC2, NTNG2, KLF13, NFIB, DOCK10, NUP188, MINDY3, SMAD3, GNG10, PLEKHA2, RRAS2, CCDC85A, PROX1, CARMIL1, NR3C2,
TNFRSF25, PABPC1, VCF1, SPATA2, ZFPM2, CPSF6, ROGDI, ISLR2, CERS6, SKIC8, CLVS2, MTMR1, HDAC1, KCNG3, FYN, LYST, PGBD5, GGA1, ACTR3, NBEA, NOP58, RASAL2, SLC26A4, CDK14, CYTH1,
AK5, NHSL1, LRATD1, CTTN, FHIP1A, SIRAL2, DAPK1, TRPC6, RNF114, MSL2, CDK12, ABI1, FAT4, FAM220A, NCOR2, EDC4, CUL9, SLC4A7, RPS10, KCTD13, ELP2, FAM135B, LINGO2, SLTM, EIF4E3,
CCBE1, FBXO34, ELFN2, ARHGAP39, EHD1, TCP11L2, PLPPR4, PITPNM2, PORCN, SLC7A14, PSME3, COG4, SH3BP5, MAPK3, RPS14, MAP3K2, BMS1, CACNG8, JPH1, ARHGEF25, DGKH, PYGO1, CFP, CDC23, RAB8B,
LGI1, ERC2, CSTF2T, TSC2, SDCBP, CNKSR2, RAB3IP, MATR3, FBXO41, RIPOR1, PLEKHG5, GABRB3, ITGA7, SCN3B, SNTB2, SYNCRIP, ABHD17C, STX6, TELO2, NAA35, UBE2E2, MTA2, MPV17, QRICH1, ZSWIM8,
UNC5A, AHCYL2, RHOB, NAA40, CYP7B1, CIITA, SERBP1, ZNF646, FBXW11, KAT7, RETREG2, AMER3, HAUS5, RAB11FIP2, ARPC2, SAFB2, DPH1, MTFR1L, CADM2, RAPGEF5, PIK3R2, GPD1, EIF4A1, MYCL, RNF4,
STIM2, RASL10A, TOMM34, RBM22, TRIM44, ST7, ACAP2, SEMA5A, RACK1, TADA1, PIP5K1A, SPINK8, SLC35F3, HTR4, KDM7A, NT5C1A, SF3B3, XRN1, DERL1, NCOA1, TFF1, CRISPLD1, CACNA1H, EPHA4, STOX2,
KCTD6, ZHX2, CTDNEP1, GPC4, SLC44A5, TAB2, CTDSP2, ZFP90, PIM2, ABCE1, CNBP, RBM12B, CAMK2B, NSUN7, RCHY1, FLAD1, DAGLA, TAOK1, WNT7B, RALGAPA2, SEC23IP, SMARCAD1, SLC36A2, SBF1, MED25,
SP3, FYCO1, NET1, MTDH, ZMYND11, CERS1, PRR29, ADAMTS17, RNF10, RAP2A, SRSF10, TOR2A, ZBTB16, XPR1, NME7, FAM163B, ABI2, WDR13, PHF14, GLO1, SLC25A51, RPS17, DSCAML1, SOWAHA, FAAH,
SYNPR, FAM32A, PTPRA, CDC42SE2, PCMTD2, RBM10, MED13, SFSWAP, MTG2, SEC11A, DLG4, CAMTA2, CNNM1, TTC13, SNTG1, ABR, ELMO2, ZKSCAN1, DLGAP1, CTSA, UPF1, PPP6R3, KPNA4, SHISA6, IFT20,
DDHD2, H2BC4, CRTC1, ARRB2, PSMA1, SLIT3, LRFN2, OGA, GABRA5, ARL15, PCDH19, ST6GALNAC3, ZEB2, MAS1, MPDZ, RPRD1A, RAPGEF2, STXBP6, TRIT1, RHOT2, NR4A3, SLC66A2, LRRN2, SENP3, ACVR1,
CBX6, DARS1, CDC26, TMED9, ZBTB20, PAPOLG, TIA1, MRPL11, POLG, FRY, NTF3, LRP1B, MMP16, SREK1, STAG1, POMGNT1, POLR2A, ARSB, DLG3, ZSWIM4, TYK2, GFOD1, TAFA2, KLHL3, HNRNPK,
RANBP6, PDE4DIP, CBFB, RPL11, WDR26, KCTD12, EGLN1, ECHDC2, GPC2, ZNF189, PDCD4, MICAL2, PPP1R10, SHPRH, SUZ12, LIN7C, ZNF277, MAPK7, MAZ, WDR19, TUBGCP2, NOCT, MARK2, NADK, CXCL12,
SYT14, MCM6, DYRK1B, KSR1, TIPE3, FAM216A, PCNX1, ZNF644, FOXO1, HCFC2, ATP13A3, KIF1C, DAB1, PPP1CB, DCC, DCAKD, GPD2, TUB, CHST15, TOR1A, ARFGEF3, PPIB, NSMF, GGT7, BTAF1,
SRSF6, DIMT1, ARPC5, SGSM2, GATAD2B, TRIM11, IP6K1, INTS6, B9D2, OTUB2, YTHDF1, KIFBP, DDN, ST18, ZRANB1, ARPC1A, SKI, TTC5, PKP2, KPTN, PER3, SERTM1, THAP11, KMT2C, UBE2B,
IQCC, GNAQ, WDR12, RAMP1, TMEM200A, NFIA, CBFA2T3, CLK4, TGFB2, ATP13A1, B4GALT4, FERRY3, SSNA1, MBD2, TENT4A, VPS13B, MAP2K4, MAP3K12, ORC6, H2AC25, TIMM13, GPR161, DOT1L, KCNS2, ZNF106,
YPEL4, FAM167A, GOLGA2, SPTBN1, MAP2K1, PRDM2, POLR2G, AK4, NVL, CSNK1G1, PABIR1, ADCY1, ACOT13, UBE2G2, NGF, ZNF668, TARDBP, SYT17, ROBO3, ZNF148, RGS14, EID1, CSNK1A1, BORCS5, UHRF2,
SETD2, ETF1, ARHGAP20, MRPL30, TM9SF3, MRPL53, MED29, SLC29A4, NRP1, PHIP, PARP1, CSTF1, ATP6V1D, NLGN3, TRPM3, NUP62, KLK8, FOXRED2, PCCB, RNF182, CLP1, SLC9A2, HSPA2, WBP11, SIAH1,
EMG1, CSTF3, SDCCAG8, GTF2A1, DCPS, GPBP1, DGKD, ZNF292, COQ8A, SPIN1, CA12, SNRPD1, TSPYL1, PALMD, ZDHHC23, ADNP, EXOC4, DGKG, UBALD1, C8orf34, PABPC5, TRMT61A, LIN37, NPRL3, KBTBD2,
ITCH, SUSD4, NSMCE3, TPST1, ADAMTS20, MRI1, MICALL1, PPP1R13B, SMARCD2, THBS3, PIK3CB, PSPC1, SMAD4, LATS2, FAM117B, MED12L, KDM4C, RAB40B, FGF13, STXBP5, CELF3, NEU1, SSU72, KCNIP2, U2AF2,
RIMBP2, ARF3, SETD3, RPS7, CHRD, INTS10, WDR77, NUDT13, UBA2, SLC6A15, CEMIP, ASPHD2, DNAJC14, PTCHD4, FIBCD1, SKIC2, EZH1, MTERF4, VSTM2B, DHRS7B, SLC25A23, BOP1, PRRC1, TMEM150C, PARP6,
KIAA0232, GDF1, PCSK5, CNIH2, CD109, EIF3M, PDIA3, SPATA13, CTTNBP2NL, TRRAP, GRIA1, CD8A, SEC14L2, KDM5B, RIC1, CDK9, NOTCH1, CDON, PTPRO, IP6K2, PDS5A, NDUFAF3, DENND2B, KCNQ3, FBXW4,
ZC3H11A, DDX18, THPO, ALAS1, RECQL5, MCU, FOXG1, EYA1, DEUP1, CCDC43, EPN2, PCDHGA5, GNG2, MYLK3, PWWP2A, H2AC4, OLFM4, MYO5B, KHDRBS1, SF3B2, STARD13, NCAPD3, WIPI2, PRDM15, SLC16A2,
DUSP4, EXD2, HNRNPU, DSTYK, TIAM1, OSTM1, SYT7, BDNF, MMD, SRI, BCL7A, CBL, SYBU, GSPT1, RNF169, OGFRL1, ARAP2

Low expression (526):
DNAH14, TAS2R41, MMP27, NCAPG, EPB41L3, FKBP6, GRIA4, FLYWCH2, PAX7, GPR6, OMG, APC2, RIMS2, PDE6D, SORCS1, GOT1, SDF2, MT-ND3, RTL8B, KCNT1, NTRK2, STXBP1, TBC1D4, RORC, MAP6,
GRM3, APP, EFNA5, BHMT2, RAP1GDS1, MICAL3, LOC81691, SPOCK2, HOXD8, AANAT, DMAC2, FGF12, ZNF595, STMN2, RIPPLY3, GAP43, SLC30A9, CHD6, HGF, ART3, HIP1R, PODXL2, VPS37A, DENND2C, LGMN,
SCRN1, IGSF21, HOXC6, SCAMP3, PAIP2B, CDHR3, CCDC81, SMPD1, SNX8, GARIN2, LRRC8A, BCAP31, ABCA2, ASTN2, ABCC12, CNTFR, RASSF2, ALG14, FBXO3, MYH7, COL16A1, IFNAR1, UTRN, DMRT3, ADAMTS4,
ANKRD2, NDN, GFI1, PEX2, NSUN6, REEP5, CHRM2, FLII, HHATL, RCAN2, SCG5, KIF5A, PLB1, ITPR3, CDH18, APBB1, PRKCA, TCEAL7, SESN3, TMEM45A, STMN3, PTPRM, DPP4, TCF25, IFT27,
PLD1, HAGHL, ENPP2, C1orf146, CLSTN3, ARL2, SIRT2, SLC12A1, CDYL2, TRAF5, FAM174C, NTM, NAP1L2, SPMIP9, DRC4, NDUFA6, HSPA4L, HLX, HCRTR2, GLB1L, KAZN, NAP1L5, KIAA0513, XPNPEP2, CADM4,
ATP6V1C1, DCT, HSF4, UBR4, TIFA, FAM20C, SLC16A5, LIPT1, CRISP2, VEGFB, NHERF2, LIPE, RABAC1, LANCL1, GABRR1, MAPK6, PRUNE2, RNF138, MARS1, NDUFC2, MMRN2, SYCE1, COL24A1, MMP20, RND1,
CYP39A1, SERPINE2, HDAC11, IL36R, LRRC1, GHRL, MTAP, ARHGDIG, CACNA2D2, P3H4, SCNN1G, SLCO1B3, SPOCK1, SLX4IP, ZDHHC19, TMEM94, LY96, MCF2, YDJC, PIK3C2B, UCN3, OLIG2, ANK1, ITGA10, SPDL1,
ADSS1, TPH1, KIAA0930, PLLP, SMC1B, GNG11, HOXA3, WDFY3, HMGB4, PLK3, FBXO2, ITGA2B, OSER1, LAMP1, CASKIN2, PRPF4, SGSM1, CDH7, CAMSAP3, NUDT18, ISG15, TRPM2, PPP3R2, CPE, GLRB,
ZDHHC12, HABP4, GABRQ, NTF4, CER1, SRD5A2, CD48, COX6B1, LRRC27, TRIM66, GABRA3, ARHGEF15, SAXO1, BMAL1, TMEM163, CHGA, AIRE, YARS2, PLP1, CUL5, MACROH2A2, VWA5B2, PLK4, DLST, BLVRA,
SLC25A3, PTGER2, VMO1, PACC1, PLEKHB2, FOXD2, HACD4, EIF4G2, CA8, WHRN, MEFV, NUDT7, PTN, C4orf33, SLC40A1, CORO2A, RESP18, ZNF639, EML1, EHF, ATP6AP2, RBM19, SULT4A1, DDHD1, DUSP10,
ASB10, CTSB, LITAF, BRSK1, ANXA4, CRABP1, CDC42EP3, SH2B2, ZNF516, ENTPD8, BSG, RASA4, SRGAP2, S100A6, DLX1, HOXD9, FAM111A, INSL6, SEMA3A, SACK1E, SCN9A, ESYT1, RHOG, SLC13A1, WWOX,
CHCHD10, FANCD2OS, CCNO, MRGPRD, TMEM185A, CUX2, GRB7, SFMBT2, CPA6, SCP2D1, BRINP3, KRT26, UGP2, KDELR2, SMIM20, PAX8, TAAR5, ANAPC2, TNFAIP3, FNBP1, TUBA1B, ZNF385A, MRGPRX2, SLC25A11, ETFRF1,
DYNLT5, ATP5MF, FDPS, UPK3B, GOLT1B, PI4K2A, SARS1, SLC20A1, IDO1, TPGS2, OTX1, ELAVL2, TACR3, IL2RG, SACK1B, SLC8A3, OGFOD3, DBH, ITGB4, ZNF208, STK17B, PIP4P1, PIGZ, PIERCE1, GRIP2,
CLDN7, GIPC2, LIMS1, XIAP, FNDC11, RRAGC, DSG3, MAGEB1, TIMM22, GOT1L1, TEAD4, APLN, TMEM41B, SLC16A3, SPATA16, CABCOCO1, GTF2IRD1, CSTF2, ABCA3, MRM3, TRIM50, DNAI7, GPX4, SLC12A3, ALMS1,
CST9L, DNMBP, P2RY2, RALGDS, KANK4, ACLY, ABHD8, KGD4, COX6A1, SIK3, GPR156, YIF1A, FKBP11, ARRB1, CTNNA3, RANGAP1, SAMD3, SH3BP5L, NOC3L, GJD2, BBC3, SHC3, CEP170B, MAP3K9, DAD1,
ESRRG, NYNRIN, HS6ST2, GNAT2, TTC39A, PRDX2, PIDD1, KIF1A, KCNJ14, BPGM, WNT3, TSPYL4, SOD1, DNAJC21, DYNC1LI2, TIMM17A, ETNK2, LGR5, NR5A1, BTNL9, SPACA4, CATSPER2, ENTPD3, ARHGEF12, NCOA7,
CPA4, TCF21, BCL2, SYNGR1, GALR1, MCM9, FBXO44, TMEM50B, VTA1, SCYL1, CNIH1, EPHX3, LRP3, FGF23, NRSN2, PKP1, OR4K1, OPRL1, HTR7, LOC728392, ELOVL1, ATP1B3, CD1D, ETHE1, TSC22D4,
SCGB3A2, EVL, MAPT, LPIN1, ANKFN1, LRRC49, ALPK2, VGF, UTS2, CNGB3, ERICH6, TTLL1, PAK1, ATXN2, BMX, FHOD3, GPANK1, MCRIP2, DRAM2, TMC2, PLCXD2, PLCD4, SLC9A1, NFS1, NUDT4,
SAMD4A, LRRC26, MTBP, SLC4A3, ARL4C, DPP10, GAS6, TMIGD1, STAC2, NDUFS6, GEM, PFKP, HUS1, DUSP26, ABTB1, TMEM120B, MYO10, PTCD2, UBAP2, GRM8, TLX2, IRF6, BSCL2, CFAP263, GPR174,
FKBP2, TMEM63A, CNDP1, DYNLT4, TSC22D1, MYH14, NAE1, RSAD1, RINL, TMEM207, TSPAN32, KREMEN2, MEST, MAT1A, BNC2, SLIRP, OR52L1, EEIG1, TFCP2, NPFFR2, GPR55, RNASE6, SLC9B2, BFSP1, KLHDC2,
PNMA5, ORMDL2, CLCN6, IER3, CCL1, PDZD7, ESRRB, SDR39U1, TEX28, MYOT, DNAJB12, SH2D1B, ITFG1, RAC2, PPWD1, PEX5L, HNF1A, ZDHHC9, SZRD1, SMAD7, BIRC3, DCK, TRAPPC4, HSPA5, FDX1,
EPM2A

Gene list: molecular layer of the DG
